Organism: Homo sapiens
Source: ChEA3 tissue library, retina
Content: genes co-expressed with the factor in samples of this tissue

Co-expressed genes (300):
PAIP2B, LGALSL, PGGT1BP1, RP11-216N21.2, CD5, LBHD1, TRAJ40, RDH12, KCNJ14, SLC15A3, WIF1, RASD1, PTPRU, IQGAP2, SPINK4, EPHB6, FBXW4, LRTM1, MAK, MYL4, MEF2C, NXNL1, MGARP, VAX2, KAT5,
TJP2, REEP6, RP11-795F19.5, CABP4, PDE6G, LRIT2, VOPP1, RTN4RL1, NDRG2, ESPN, HS6ST1, RP11-96L14.7, BBS12, TCERG1L, KLHL8, GNAT1, FABP12, MTUS1, FEZF1, KCNJ10, GRTP1, LAMP5, TRAJ18, CASZ1, PIP5K1B,
GUCA1C, DDC, TULP1, LIX1, SYNPR, TMEM108, SPEF1, TRAJ35, LRRC24, ADD1, TAFA3, GNGT1, PANK4, DOC2B, LRIT1, COL23A1, CMTM5, RP1L1, CYMP, RAX2, PSD, SERPINI1, CNTN4, GUCA1A, GPR137B,
SLC39A5, VASH1, GLOD5, ELMOD1, CKB, SLC32A1, PLCD4, ARL3, CNKSR2, AMPH, NCOA1, SMIM24, GABRR1, SERF1B, DRD1, ROM1, ASAH2, CACNB2, OR5P1P, SEPTIN4, GRM1, SLC24A1, SLC34A1, PDE6B, ARR3,
PRKAA2, CA2, VSTM2A, GUCY1B1, LNP1, AANAT, SLC22A17, RHO, RRH, NRL, FUNDC2P3, CDS1, GLMN, USH1G, VPS37A, UBE2QL1, THSD7B, LRRC4C, OPN1MW3, SPHKAP, STAC2, ATP8A2, MAGI3, CNGA1, TRAJ30,
PRCD, GABRG3, RP11-529A4.12, MAP2, CH17-128G5.1, RGS9BP, TMEM132C, JAKMIP1, HIPK1, SAMD11, GNAZ, PLPP7, HDC, KCNV2, PLA2G4C, LRTM2, TRAJ41, TMEM237, RTBDN, FXYD3, PCP2, RIC8B, ENHO, ANO2, CPEB3,
CLRN1, GPR162, FGD4, SRL, RBM23, HLF, PRR35, FGD3, BBS7, SERF1A, DSCAML1, IMPG1, TRBC2, PDE6D, PDE6C, GABRG1, DTNBP1, GUCY2D, HERPUD2, SELENOK, SYNGR1, NEURL1, CPNE6, BICDL1, ALPL,
ZSCAN18, PLEKHB1, PWWP2A, IFNGR1, AP002884.2, SLC12A5, CLUL1, GAREM1, HCN1, AMIGO1, C1QL2, NTRK2, ELOVL4, ESRRB, RP11-23J9.3, ALDOC, ZPBP, FRMPD2, NRTN, OLFM3, GPR152, PRPH2, CRB1, SIK2, RDH8,
CFC1, CIPC, RP11-169I9.2, KCNB1, NECAP1, BBOF1, SGIP1, CTNNBIP1, SIPA1L2, EGF, SLN, KCNA5, GRK1, OSBP2, BTG2, TACR3, NDNF, SORBS2, SLC15A2, CDC42EP4, ABCG4, ROGDI, SLC6A1, AGT, TMEM138,
GNB5, POC5, MAP7, ZFR2, CRYM, GAD1, ENPP5, LRRC39, RP11-4K3__A.3, FAM120B, RGS16, CRYAA, PCSK2, RUBCNL, GLB1L2, MYO3A, GUCY1A1, TMCC2, OR13J1, FRMPD1, GRK7, TMEM196, LMOD1, SAG, PKP1,
RS1, ID2, DRD4, NGRN, RAB18, SERINC4, RP11-476I15.6, USH1C, ARSG, CNGB1, HPCAL4, SPOCK3, TRDN, DIRAS2, SYT14P1, REEP2, TRAJ34, COX7A1, TMCC1, TUB, SYT9, RNF170, AP3M2, DUSP10, EFR3A,
SLC60A1, KRT222, WDR17, RETREG3, GPR37L1, SCAPER, NGB, SPTBN5, GET1, RGS9, CCDC136, ZC3H6, PLCXD2, SAMD15, PPM1H, FAIM, TOB2, DUSP26, TOGARAM1, PRSS35, IDI2, ARL13B, OR6B3, TTYH1, LHFPL3

Transcription factor: HES1 (hes family bHLH transcription factor 1)
